Organism: Homo sapiens
Source: LncTarD

Positively regulated targets (1):
- RAC1 (Rac family small GTPase 1): Lung cancer, ceRNA(miR-4715-5p), cancer progression(+);cell metastasis(+);cell proliferation(+)chemoresistance(+); PMID 31779616

Regulator (lncRNA or gene): LCAT1
